Organism: Mus musculus
Source: miEAA, miRPathDB GO Biological process mature

microRNAs (6):
mmu-miR-125b-2-3p, mmu-miR-148a-3p, mmu-miR-148b-3p, mmu-miR-152-3p, mmu-miR-1960, mmu-miR-201-5p

microRNA set: sphingolipid metabolic process
